Organism: Candida dubliniensis CD36
Source: Gene Ontology annotations
Aspect: molecular function
Evidence codes: IEA electronic annotation

Genes annotated directly (3):
- CDC47 (DNA replication licensing factor MCM7): contributes to, IEA
- CDC54: contributes to, IEA
- MCM6: contributes to, IEA

GO term: 3'-5' DNA/RNA helicase activity
Unwinding of a DNA/RNA duplex in the 3' to 5' direction, driven by ATP hydrolysis.
Identifier: GO:0033679
Synonyms: 3' to 5' DNA/RNA helicase activity; ATP-dependent 3' to 5' DNA/RNA helicase activity; ATP-dependent 3'-5' DNA/RNA helicase activity
Parent terms: is a DNA/RNA helicase activity
